LEVOTHYROXINE
Homo sapiens, Probes & Drugs

Targets (20):
- THRB (thyroid hormone receptor beta): agonist; biochemical pActivity 8.52
- ITGB3 (integrin subunit beta 3): binding agent
- LMNA (lamin A/C): biochemical pActivity 6.15
- TTR (transthyretin): substrate; covalent; biochemical pActivity 5.57
- ITGAV (integrin subunit alpha V): binding agent
- THRA (thyroid hormone receptor alpha): agonist; biochemical pActivity 7.72
- KMT2A (lysine methyltransferase 2A): biochemical pActivity 4.6
- NR1H4 (nuclear receptor subfamily 1 group H member 4): biochemical pActivity 5.11
- AR (androgen receptor): biochemical pActivity 4.77
- ADORA3 (adenosine A3 receptor): biochemical pActivity 4.96
- NR1I2 (nuclear receptor subfamily 1 group I member 2): biochemical pActivity 4.95; cellular pActivity 4.0
- RXRA (retinoid X receptor alpha): biochemical pActivity 6.03; cellular pActivity 4.81
- UGT1A1 (UDP glucuronosyltransferase family 1 member A1): cellular pActivity 5.28
- MDH2 (malate dehydrogenase 2): biochemical pActivity 4.36
- MEN1 (menin 1): biochemical pActivity 4.6
- PDE4D (phosphodiesterase 4D): biochemical pActivity 5.75
- SLCO4C1 (solute carrier organic anion transporter family member 4C1): cellular pActivity 5.1
- PPARG (peroxisome proliferator activated receptor gamma): biochemical pActivity 6.4; cellular pActivity 4.92
- PTGS2 (prostaglandin-endoperoxide synthase 2): biochemical pActivity 4.7
- PGR (progesterone receptor): biochemical pActivity 5.06
